Gene list: OCI-AML2
Species: Homo sapiens
Database: Enrichr library DepMap WG CRISPR Screens Broad CellLines 2019
Set type: genes whose CRISPR knockout reduces the fitness of a cancer cell line
Resource: https://depmap.org/

Genes (549):
AAAS, ABCG1, ABT1, ACAD9, ACD, ACOT12, ACTR5, ADNP, AFDN, AHCYL1, AHR, AHSA1, ALAD, AMBRA1, AMD1, AMER2, AP1G2, API5, ARF3, ARID1A, ARID3A, ARMC6, ATAD3A, ATMIN, ATP13A1,
ATP1B3, ATP23, ATP2B4, ATP2C1, ATP5F1A, ATP5MC1, ATP5PF, ATP5PO, ATPAF2, ATXN7L3, B3GNT2, B4GALT3, BAIAP3, BBLN, BMI1, BORCS5, BORCS7, BORCS8, BRD2, BRD9, BRIP1, BRPF1, C18orf32, C19orf25, C3orf38,
C6orf136, CALCOCO1, CAMLG, CAPN9, CARM1, CARS2, CBFB, CBLN1, CCDC144NL, CCNC, CCND3, CCNT1, CDK10, CDK13, CDK5RAP1, CDYL, CEACAM6, CEBPA, CENPP, CEP55, CEP97, CERS2, CFAP410, CHCHD3, CHKA,
CHTF18, CIP2A, CIROZ, CITED2, CLK2, CLPB, CLUH, CMIP, COA4, COA5, COG6, COG7, COQ5, COQ7, COX10, COX14, COX18, COX19, COX20, COX4I1, COX6A1, COX6B1, COXFA4, CREBBP, CRIPT,
CS, CSNK2A1, CTBP2, CTC1, CTDNEP1, CUL7, CYB5R4, DACH1, DARS2, DAXX, DAZAP1, DAZAP2, DDX17, DDX19B, DDX28, DENND4A, DHX29, DHX58, DIAPH3, DIDO1, DNAJA1, DNAJB6, DNM1, DNMT1, DOT1L,
DPF2, DPH1, DPH2, DPP9, DPPA2, DPPA5, DPY30, DROSHA, DSCC1, DYRK1A, E2F3, EEF1E1, EFR3A, EGLN2, EIF3J, EIF4E2, EIF4EBP1, ELAVL1, EP300, EPC1, ERCC4, ESRRA, ETV5, EXOC2, FAAP100,
FAAP24, FADD, FANCA, FANCC, FANCF, FANCG, FANCI, FANCL, FANCM, FASTKD4, FBXO7, FBXW11, FCAMR, FDX1, FECH, FIS1, FLII, FOSL2, FOXK1, FOXRED1, FUBP1, GABPB1, GADD45GIP1, GATAD2A, GATC,
GCSH, GET4, GFI1, GFPT1, GGNBP2, GIGYF2, GLRX2, GLRX3, GLS, GNB2, GOLGA6L6, GOLGA8N, GON4L, GPRIN2, GTF2F1, GTF3C3, GTPBP10, H2AC14, H2AC7, H2BC12, H3-3B, H3C11, H3C2, H4C12, HAX1,
HCRTR1, HLA-A, HLX, HMBS, HMGXB3, HNRNPA0, HNRNPA2B1, HNRNPCL1, HS6ST1, HTRA2, IER3IP1, INO80B, INTS12, IRF2BP2, IRF8, IRS2, KAT6A, KAT7, KDSR, KHSRP, KIF20B, KLF7, KLHDC8A, KMT2A, KMT2D,
KMT5A, KPNA6, KRT18, KRTAP10-9, KRTAP5-1, KRTAP5-9, KRTDAP, KXD1, LAMTOR1, LCMT1, LGALS9B, LIAS, LIG1, LIG3, LIPT1, LMO2, LPAR2, LTB4R2, LTBP3, LUZP1, LYL1, MAD2L1BP, MAEA, MAFG, MALSU1,
MAP1LC3B, MAP2K1, MAP2K2, MAP2K7, MAP3K11, MAPK1, MAPK6, MAPKAPK5, MARCHF5, MATK, MBNL1, MBTD1, MCAT, MCM10, MDH2, MDM2, MEAF6, MED13L, MED15, MED16, MED23, MED24, MED25, MED31, MEF2C,
MEF2D, MEN1, MGAT1, MICU1, MIDN, MIMS1, MLX, MOK, MORF4L1, MRM2, MRM3, MRPL1, MRPL23, MRPL24, MRPL30, MRPL44, MRPL46, MRPL48, MRPL51, MRPS15, MRPS2, MRPS28, MTA2, MTCH2, MTERF4,
MTFMT, MTG1, MTO1, MTRF1L, MTRFR, MTX2, MUS81, MYB, MYL6B, NAA40, NAGLU, NAPRT, NBPF15, NCKAP1L, NDUFA10, NDUFA13, NDUFA5, NDUFAF1, NDUFAF7, NDUFB2, NDUFB3, NDUFB7, NDUFB9, NDUFC2, NDUFS1,
NDUFS3, NDUFS8, NDUFV1, NDUFV2, NFATC2IP, NGRN, NIPBL, NOA1, NPIPB6, NPRL2, NSD1, NSMCE4A, NSUN3, NSUN4, OGDH, OGFR, OR1E2, OR2A4, OR2C3, OR3A3, OR4N2, OR4Q3, OR6C6, PAGR1, PAN2,
PAPOLA, PAXIP1, PDCD6IP, PDE12, PDS5A, PDXK, PEX7, PI4KB, PIAS1, PITRM1, PLAGL2, PLGLB2, PNKD, PPCDC, PPHLN1, PPIP5K2, PPME1, PPOX, PPP2R2A, PRAMEF17, PRAMEF5, PREPL, PROCA1, PRODH, PRPF39,
PRUNE1, PSAT1, PSIP1, PSME2, PTAR1, PTCD1, PTMA, PTPN7, PUM1, PUS1, PYURF, RAB10, RAB5C, RAC3, RANBP1, RANBP3, RARA, RBM34, RBSN, RBX1, RER1, REXO2, RFFL, RFK, RFWD3,
RHOA, RHOT2, RMND1, RMND5A, RNASEH2A, RNF138, ROCK1, RPL13A, RPL22L1, RPRD2, RPS6KA1, RPUSD3, RPUSD4, RRAGA, RSAD1, RSPH10B2, SAMHD1, SAP130, SATB1, SATB2, SCO1, SDF2L1, SGPP1, SHLD1, SLBP,
SLC16A5, SLC20A1, SLC25A19, SLC25A22, SLC25A36, SLC30A9, SLC31A1, SLC35G6, SLC38A2, SLC3A2, SLC4A7, SLC5A3, SLC6A6, SLC71A1, SMARCC1, SMARCD1, SMARCD2, SMG8, SMUG1, SP1, SP2, SP3, SPDYE1, SPI1, SPRING1,
SPTLC2, SPTSSA, SRD5A3, SS18, SSB, STAMBP, STK11, STN1, STT3A, STT3B, STX4, STXBP3, SUDS3, SUPT20H, SURF1, SYNCRIP, SYT15, SYT2, TACO1, TADA1, TADA2B, TAF4, TAF6L, TBC1D5, TBP,
TDP2, TEFM, TEPSIN, TERT, TFAP4, TFB1M, TIMM17A, TMEM167A, TMEM183A, TPK1, TPM3, TRIM28, TRIM49C, TRIP13, TRIR, TRIT1, TRMT10C, TRMU, TRNAU1AP, TRUB2, TSC1, TSC2, TULP1, TUSC2, TVP23C,
TXN2, UBE2G2, UBE2J2, UBE2K, UBE2Q1, UBE2T, UBIAD1, UCK2, ULK3, UQCC1, UQCC2, UQCC3, UROS, USH1G, USP1, USP17L5, USP21, UXS1, VCPIP1, VPS16, VPS36, VPS37C, VPS45, VPS4B, VPS54,
VPS72, VPS8, WARS2, WDR48, WDR54, WDR59, WSB1, YBEY, YME1L1, YTHDF2, ZBTB7A, ZC3H10, ZC3H11A, ZC3H13, ZEB2, ZFP36L2, ZNF133, ZNF174, ZNF335, ZNF521, ZNF638, ZNF644, ZNHIT1, ZZZ3
